muscle cell fate determination
Rattus norvegicus, Gene Ontology annotations

The cell fate determination process in which a cell becomes capable of differentiating autonomously into a muscle cell regardless of its environment; upon determination, the cell fate cannot be reversed.

Identifier: GO:0007521
Parent terms: is a cell fate determination; part of muscle cell fate commitment
Aspect: biological process
Evidence codes: ISO sequence orthology

Genes annotated directly (2):
- Mef2c (myocyte enhancer factor 2C): acts upstream of or within, ISO
- Tbx2 (T-box transcription factor 2): acts upstream of or within, ISO
